Organism: Homo sapiens
Source: Enrichr library Rare Diseases GeneRIF Gene Lists
Set type: genes associated with a disease
Resource: https://www.ncbi.nlm.nih.gov/gene/about-generif

Genes (116):
- SKP2 (S-phase kinase associated protein 2)
- IL10 (interleukin 10)
- BDNF (brain derived neurotrophic factor)
- MMP1 (matrix metallopeptidase 1)
- FAP (fibroblast activation protein alpha)
- MTOR (mechanistic target of rapamycin kinase)
- GPI (glucose-6-phosphate isomerase)
- HMMR (hyaluronan mediated motility receptor)
- CDKN1A (cyclin dependent kinase inhibitor 1A)
- CD9 (CD9 molecule)
- FUS (FUS DNA/RNA binding protein)
- SEC16B (SEC16 homolog B, endoplasmic reticulum export factor)
- EGFR (epidermal growth factor receptor)
- MKI67 (marker of proliferation Ki-67)
- CDKN2A (cyclin dependent kinase inhibitor 2A)
- IFNB1 (interferon beta 1)
- PTGS2 (prostaglandin-endoperoxide synthase 2)
- CD44 (CD44 molecule (IN blood group))
- HRAS (HRas proto-oncogene, GTPase)
- PTK2 (protein tyrosine kinase 2)
- ENPP2 (ectonucleotide pyrophosphatase/phosphodiesterase 2)
- JUN (Jun proto-oncogene, AP-1 transcription factor subunit)
- L1CAM (L1 cell adhesion molecule)
- CFL1 (cofilin 1)
- PPARG (peroxisome proliferator activated receptor gamma)
- RAD51 (RAD51 recombinase)
- CREB3L2 (cAMP responsive element binding protein 3 like 2)
- MAPK8 (mitogen-activated protein kinase 8)
- PTK7 (protein tyrosine kinase 7 (inactive))
- COL1A1 (collagen type I alpha 1 chain)
- ATF4 (activating transcription factor 4)
- RHOA (ras homolog family member A)
- TMEM18 (transmembrane protein 18)
- MAFK (MAF bZIP transcription factor K)
- CD34 (CD34 molecule)
- PDGFRB (platelet derived growth factor receptor beta)
- HIF1A (hypoxia inducible factor 1 subunit alpha)
- COL1A2 (collagen type I alpha 2 chain)
- ITGB1 (integrin subunit beta 1)
- KIT (KIT proto-oncogene, receptor tyrosine kinase)
- EGR1 (early growth response 1)
- TNF (tumor necrosis factor)
- BRAF (B-Raf proto-oncogene, serine/threonine kinase)
- FAIM2 (Fas apoptotic inhibitory molecule 2)
- CASP9 (caspase 9)
- CDK4 (cyclin dependent kinase 4)
- ETV6 (ETS variant transcription factor 6)
- PDX1 (pancreatic and duodenal homeobox 1)
- ALK (ALK receptor tyrosine kinase)
- FLNA (filamin A)
- MAPK3 (mitogen-activated protein kinase 3)
- MUC4 (mucin 4, cell surface associated)
- XIST (X inactive specific transcript)
- GNPDA2 (glucosamine-6-phosphate deaminase 2)
- GJA1 (gap junction protein alpha 1)
- FN1 (fibronectin 1)
- IGF1R (insulin like growth factor 1 receptor)
- MAF (MAF bZIP transcription factor)
- VEGFA (vascular endothelial growth factor A)
- RAF1 (Raf-1 proto-oncogene, serine/threonine kinase)
- STAT2 (signal transducer and activator of transcription 2)
- MAFB (MAF bZIP transcription factor B)
- SDC2 (syndecan 2)
- WT1 (WT1 transcription factor)
- CD163 (CD163 molecule)
- TFPI2 (tissue factor pathway inhibitor 2)
- ALDH1A1 (aldehyde dehydrogenase 1 family member A1)
- THBS1 (thrombospondin 1)
- TP53 (tumor protein p53)
- CA9 (carbonic anhydrase 9)
- ITGA11 (integrin subunit alpha 11)
- MME (membrane metalloendopeptidase)
- EWSR1 (EWS RNA binding protein 1)
- HSP90AA2P (heat shock protein 90 alpha family class A member 2, pseudogene)
- AR (androgen receptor)
- TIMP2 (TIMP metallopeptidase inhibitor 2)
- GNAS (GNAS complex locus)
- PLAU (plasminogen activator, urokinase)
- MAPK1 (mitogen-activated protein kinase 1)
- MET (MET proto-oncogene, receptor tyrosine kinase)
- TYK2 (tyrosine kinase 2)
- STAT3 (signal transducer and activator of transcription 3)
- MAFA (MAF bZIP transcription factor A)
- NTRK3 (neurotrophic receptor tyrosine kinase 3)
- PLAUR (plasminogen activator, urokinase receptor)
- MMP3 (matrix metallopeptidase 3)
- LPAR3 (lysophosphatidic acid receptor 3)
- CREB3L1 (cAMP responsive element binding protein 3 like 1)
- HMOX1 (heme oxygenase 1)
- MMP14 (matrix metallopeptidase 14)
- WFDC1 (WAP four-disulfide core domain 1)
- BCL2 (BCL2 apoptosis regulator)
- MC4R (melanocortin 4 receptor)
- SDC1 (syndecan 1)
- RELB (RELB proto-oncogene, NF-kB subunit)
- TMBIM6 (transmembrane BAX inhibitor motif containing 6)
- KDR (kinase insert domain receptor)
- AKAP12 (A-kinase anchoring protein 12)
- TERT (telomerase reverse transcriptase)
- MMP9 (matrix metallopeptidase 9)
- CDK6 (cyclin dependent kinase 6)
- NES (nestin)
- ITGA2 (integrin subunit alpha 2)
- MMP2 (matrix metallopeptidase 2)
- PDGFB (platelet derived growth factor subunit B)
- INS (insulin)
- STAT1 (signal transducer and activator of transcription 1)
- AMFR (autocrine motility factor receptor)
- ABCB1 (ATP binding cassette subfamily B member 1)
- DDIT3 (DNA damage inducible transcript 3)
- NTRK1 (neurotrophic receptor tyrosine kinase 1)
- JAK1 (Janus kinase 1)
- DDR2 (discoidin domain receptor tyrosine kinase 2)
- RAC1 (Rac family small GTPase 1)
- CIITA (class II major histocompatibility complex transactivator)
- KRAS (KRas proto-oncogene, GTPase)

Gene set: Fibrosarcoma
